Organism: Rattus norvegicus
Source: Alliance of Genome Resources disease annotations
Evidence codes: IEA electronic annotation

Associated genes (1):
- Oat (ornithine aminotransferase): implicated via orthology, IEA based on CAR2 (Sce), OAT (Hsa), Oat (Mmu)

Disease: gyrate atrophy
Progressive, autosomal recessive, diffuse atrophy of the choroid, pigment epithelium, and sensory retina that begins in childhood.
Identifier: DOID:1415
Synonyms: GACR; gyrate atrophy of choroid and retina; Gyrate Atrophy of Choroid and Retina with Pyridoxine-Responsive Ornithinemia; gyrate atrophy of the choroid and/or retina; Gyrate Atrophy of the Choroid and Retina; gyrate atrophy of the retina
Parent terms: is a choroid disease; is a Hereditary Eye Diseases
